InterPro Predicted Protein Domain Annotations
Organism: Homo sapiens
Source: Harmonizome
Protein domains predicted for gene products based on sequence similarity to known domain signatures

## Sodium/hydrogen exchanger 10
Genes: SLC9C1

## GPCR, family 2, calcitonin gene-related peptide, type 1 receptor
Genes: CALCRL

## Lethal giant larvae (Lgl)-like, C-terminal domain
Genes: STXBP5, STXBP5L

## Prostate apoptosis response 4
Genes: PAWR

## Arylamine N-acetyltransferase
Genes: NAT1, NAT2

## Vacuolar ATPase assembly integral membrane protein VMA21-like domain
Genes: VMA21

## Transmembrane protein 187
Genes: TMEM187

## Major facilitator superfamily associated domain
Genes: MFSD6

## GPCR, family 3, metabotropic glutamate receptor 4
Genes: GRM4

## Ribosomal protein S7e
Genes: RPS7

## Testis-expressed sequence 15 protein
Genes: TEX15

## Isopentenyl-diphosphate delta-isomerase, type 1
Genes: IDI1, IDI2

## Podoplanin
Genes: PDPN

## PUB domain
Genes: NGLY1, RNF31, UBXN6

## GPCR, family 2, growth hormone-releasing hormone receptor
Genes: GHRHR

## DMRTA motif
Genes: DMRT3, DMRTA1, DMRTA2

## HIF-1 alpha, transactivation domain, C-terminal
Genes: EPAS1, HIF1A

## Cell cycle and apoptosis regulator protein 2
Genes: CCAR2

## Tryptophan-tRNA ligase, bacterial-type
Genes: WARS2

## 1-phosphatidylinositol 4,5-bisphosphate phosphodiesterase delta-1
Genes: PLCD1

## Inhibitor of growth protein, N-terminal
Genes: ING1, ING2, ING3, ING4, ING5

## TVP18/Calcium channel flower
Genes: CACFD1

## YebC-like
Genes: TACO1

## Lysophosphatidic acid receptor EDG-7
Genes: LPAR3

## Bone marrow stromal antigen 2
Genes: BST2

## DNA recombination and repair protein RecA, monomer-monomer interface
Genes: DMC1, MYO18A, RAD51

## Peptidase S16, active site
Genes: LONP1, LONP2

## Argininosuccinate synthase, type 1 subfamily
Genes: ASS1

## RNA polymerase II-associated protein 1, C-terminal
Genes: RPAP1

## Origin recognition complex, subunit 5
Genes: ORC5

